microRNA set: ACUGUGU
Species: Mus musculus
Database: miEAA, miRBase Seed family mature

microRNAs (1):
mmu-miR-881-3p
